RNA-binding protein and cell line: METTL1 K562
Species: Homo sapiens
Database: ENCODE eCLIP, as collected in the RBP Gene Set Collection v1.0
Content: genes whose RNA carries reproducible eCLIP peaks of the protein in the named cell line

Bound RNAs (141):
HERC2P3, SUGP2, FBXO22, ZNF292, EEF2, RBAK, MGC4859, LINC01623, CCDC26, ACSM3, SNORD90, HBG2, DAZAP1, SLC47A1, SNORD15A, B3GALT1-AS1, SNORD72, NDUFS7, CDC42BPA, CCDC144NL-AS1, AGBL5, PLCL1, C12orf57, KCTD2, LINC01029,
SCHLAP1, MARCHF3, ECD, MORF4L1, SNORD70, IARS1, SNORD37, POLG-DT, DENND4A, LINC01606, ZFHX3, GYPC, SNORD91A, SNORD1B, GALNT12, RC3H2, PAQR8, LINC00470, STRBP, EMSY, AHNAK, GYPE, TSR1, CPNE4, MBNL1,
SETX, RPL37, EHMT1, CPED1, GMPR, RNASE11, PUM1, STXBP5, NOP58, RNU7-1, LINC00324, SNORD91B, GABRG3, LINC01962, ZNF767P, HBE1, LINC03009, EPIC1, XACT, ZNF536, LCORL, RAB11FIP1, LIMD1-AS1, PPP2R5C, LINC02476,
SEC31A, KCNQ1OT1, MAD1L1, SNHG16, PLXDC1, FMC1, USP48, CBFA2T3, DNAH14, MAPK8, DPP9, MIR3667HG, REV3L, CTC1, ELF1, ARMH4, SNORD1A, EFHC1, COG5, IFNAR2, OR51B5, THAP9-AS1, ZBED6, GAS5, GOLGA8A,
NMU, SNORD42B, STK3, LINC01667, RPL23A, PCGF3-AS1, TIMM23B, PRMT5-DT, BRAF, RIF1, SACS, OR1F1, SMYD3, RPS3, ITFG1, RBAK-RBAKDN, XIST, SYCP2L, LINC00240, LINC02882, ANKRD12, HEPH, PRKCB, LINC01194, LUC7L2,
RBM41, SNORD11, GABRE, AKAP6, AIM2, ICAM5, FAM182B, LINC02506, LINC00534, GSE1, TIMM23B-AGAP6, MON2, FBXO31, IFNAR2-IL10RB, FLJ46284, ZC3H11A
